Organism: Homo sapiens
Source: Enrichr library Rummagene transcription factors
Set type: gene sets mined from supplementary tables of open-access papers
Resource: https://rummagene.com/

Genes (220):
AKT1, ANGPT2, ANKRD11, ANXA2, ANXA2P2, AP5B1, ATXN2, BAHCC1, BCL2, BTBD2, CA2, CACNA2D4, CARD9, CCL18, CCL3, CCL3L1, CCL3L3, CCNA1, CD84, CDV3, CEBPA, CFD, CITED4, CLEC11A, CLEC12A,
CNRIP1, CPA3, CPVL, CREB3L2, CSF1, CSF1R, CSF2RB, CSTA, CT45A1, CT45A10, CT45A2, CT45A3, CT45A5, CT45A6, CT45A7, CT45A8, CT45A9, DDX3Y, DLC1, DMXL2, DNAJC6, DPEP3, EGR1, EGR3, ELANE,
EMILIN2, ENO1, EREG, ERN1, ESYT2, ETV6, F13A1, FAM120A, FBL, FBRS, FCER1A, FCGR1A, FCGR1BP, FLT3, FMNL1, FOS, FOSB, FOSL2, FUT4, GADD45B, GATA1, GM2A, GMPR, GNAQ, GNAS,
GNB1, GPHRA, GPHRB, GRAMD4, GRB10, HCK, HDC, HDGF, HIGD2A, HIGD2B, HIPK1, HNRNPA2B1, HOXA5, IGBP1, IGBP1C, IL1RAP, IPO7, IRF2BP2, ITGA2B, ITPRIPL2, JUND, KBTBD11, KCNE5, KCNH2, KCNK5,
KLF1, KLF13, KYNU, LAMP1, LARP1, LGALS1, LIN7A, LMO2, LMO4, LNPEP, LRG1, LRRC47, LTBP1, LYST, LYZ, MED13L, MFSD1, MFSD2B, MIDN, MLEC, MPO, MRC2, MRPL44, MS4A2, MS4A3,
MSL1, MT-CO2, MT-CO3, MT-ND5, MYO6, MYO9B, NDRG1, NEU4, NIBAN1, NLK, NOP53, NR4A3, NRG4, NRXN2, NSA2, NTRK1, NUFIP2, P2RX1, PABPC1, PABPC3, PABPC4, PBRM1, PDZD8, PER1, PIK3CB,
PKD2, PLAUR, PLD1, PRG2, PRSS21, PRTN3, PSTPIP2, PTGR3, QKI, QSER1, RAB44, RASGRP3, RGS18, RNASE2, RNASE3, RORC, RP2, RPL26, RPL26L1, RPL28, RPL39L, RPLP1, RPLP2, RPS24, RPS28,
RPS6KA3, RSL1D1, RUNX1, SERPINB10, SIK3, SKIDA1, SLC25A28, SLC25A37, SLC26A2, SP1, SPAG6, SPN, SPPL3, SRF, SRGN, SRP14, STXBP5, SYCP2L, TAF4, TENT5A, TFR2, TIMP2, TLR2, TMEM164, TMF1,
TPM3, TPSAB1, TPSB2, TPT1, TPT1P8, TRIM28, UBE2M, UBN2, UBR4, VAMP8, WDR49, WIPF3, XYLT1, ZBTB16, ZBTB44, ZDHHC1, ZEB2, ZFAND5, ZFP91, ZNF609

Gene set: PMC7921413-41467 2021 21650 MOESM5 ESM.xlsx-002 DE-CD34 Blasts AP1 Low JUN
Study: PMC7921413
